Gene list: SRY-25088423-EMBRYONIC GONADS-MOUSE
Species: Mus musculus (genes given as human orthologs)
Database: Harmonizome dataset ChEA Transcription Factor Binding Site Profiles
Study: PMID:25088423
Set type: transcription factor binding site profile
Association: gene-transcription factor binding site profile associations from low-throughput or high-throughput transcription factor functional studies
Measurement: association by data aggregation

Genes (2964):
AAMDC, AANAT, AAR2, ABCA17P, ABCA3, ABCA7, ABCB11, ABCB9, ABCF2, ABCG8, ABHD14B, ABHD18, ABHD4, ABI2, ABL1, ABTB1, ACAA2, ACAP1, ACAT2, ACE, ACER2, ACHE, ACLY, ACOT12, ACOX2,
ACP7, ACSBG1, ACSBG2, ACSF2, ACSF3, ACSL6, ACSS3, ACTA1, ACTB, ACTBL2, ACTL6A, ACTN1, ACTR3, ACVRL1, ACY3, ADA, ADAM10, ADAM11, ADAM2, ADAMTS10, ADAMTS12, ADAMTS15, ADAMTS16, ADAMTS17, ADAMTS19,
ADAMTS2, ADAMTS20, ADAMTS5, ADAMTS7, ADAMTSL2, ADAP2, ADARB1, ADCY4, ADCY5, ADCY7, ADCYAP1R1, ADGRA2, ADGRB2, ADGRE5, ADGRF2P, ADGRG1, ADGRG3, ADGRG5, ADGRL3, ADH5, ADHFE1, ADI1, ADISSP, ADORA3, ADPRHL1,
ADRA2A, ADRA2C, ADRB3, AFF2, AFF4, AGAP2, AGAP3, AGBL5, AGFG2, AGO2, AGPAT1, AGRN, AGT, AGTR1, AGXT, AHDC1, AHSA2P, AIF1L, AIFM2, AIFM3, AIPL1, AIRE, AJM1, AK3, AK4,
AKAP1, AKAP3, AKT1S1, AKTIP, ALAD, ALDH3B1, ALDOC, ALG1, ALG13, ALG9, ALK, ALOX15, AMBP, AMBRA1, AMDHD2, AMFR, AMIGO3, AMN, AMOTL2, ANK1, ANKLE1, ANKRD12, ANKRD28, ANKRD6, ANO5,
ANTXR2, ANXA4, ANXA5, AP1S1, AP1S2, AP3B2, APBB1IP, APC2, API5, APLF, APOBEC3B, APOC2, APOC4, APOE, APPBP2, AQP11, AQP12A, AQP7, AQP8, AR, ARAP1, ARC, ARCN1, ARF1, ARF3,
ARFGAP3, ARG2, ARHGAP1, ARHGAP25, ARHGAP35, ARHGAP45, ARHGAP6, ARHGDIA, ARHGEF10L, ARHGEF19, ARHGEF25, ARHGEF40, ARID3B, ARID5B, ARIH1, ARK2N, ARNT2, ARPC1B, ARRDC1, ARSA, ART1, ART4, ART5, ARTN, ASB16,
ASB6, ASB8, ASCC1, ASCL2, ASIC2, ASIC3, ASIC4, ASPDH, ASPN, ASTN1, ASTN2, ASXL1, ASXL2, ATAT1, ATCAY, ATG14, ATG2A, ATG9B, ATM, ATMIN, ATN1, ATP11C, ATP1B1, ATP23, ATP2A1,
ATP2A3, ATP2B4, ATP4A, ATP5F1D, ATP6V0A2, ATP6V0B, ATP6V0D1, ATP6V1E2, ATP6V1F, ATP8A1, ATP8B3, ATPAF2, ATXN1, AVIL, AVP, AVPR2, AZI2, B3GALNT2, B3GALT4, B3GAT3, B3GNT1, B3GNT7, B3GNT8, B3GNT9, B4GALT2,
BACE1, BACH1, BACH2, BAIAP2, BAIAP2L1, BAMBI, BARX2, BATF3, BAX, BAZ2B, BBLN, BBS1, BCAM, BCAN, BCAP31, BCAS3, BCAT1, BCL11A, BCL11B, BCL2L13, BCL7A, BCLAF3, BCORL1, BDKRB1, BEST3,
BGLAP, BGN, BHLHE41, BICC1, BIN1, BMP2, BMP7, BNIP1, BNIP3, BNIP3L, BOD1, BOLA3, BPIFB4, BRAP, BRD2, BRI3BP, BRICD5, BRINP2, BRMS1, BRSK2, BSG, BTBD3, BTG2, BTG3, BTN2A2,
BUD13, C11orf24, C14orf180, C14orf93, C15orf62, C19orf67, C1orf35, C1QL2, C1QL4, C1QTNF1, C1QTNF9, C22orf15, C2CD2L, C3orf70, C5AR1, C6orf118, C8orf33, C9orf40, C9orf43, CA11, CA7, CA9, CACNA1B, CACNA1C, CACNA1G,
CACNA2D4, CACNB1, CACNB3, CACNG1, CACNG4, CAD, CADM2, CADM4, CADPS2, CALM1, CALN1, CAMK1G, CAMK2A, CAMK2D, CAMK2G, CAPG, CAPN1, CAPN10, CAPN12, CAPN5, CAPN7, CAPN9, CAPZA2, CARD10, CARD14,
CARTPT, CASQ1, CASTOR1, CATSPERG, CAV2, CAVIN1, CBARP, CBLN2, CBX8, CCDC102A, CCDC106, CCDC137, CCDC141, CCDC187, CCDC28B, CCDC38, CCDC69, CCDC71, CCDC88A, CCDC9, CCDC93, CCDC9B, CCL17, CCN4, CCND2,
CCNT1, CCP110, CCR6, CCS, CCT3, CCT7, CD109, CD151, CD22, CD248, CD27, CD276, CD2BP2, CD300LD, CD320, CD47, CD5, CD6, CD63, CD83, CDC14B, CDC37L1, CDC42BPB, CDC42EP2, CDC42EP3,
CDC42EP4, CDC73, CDCA7L, CDH11, CDH15, CDH22, CDH23, CDH3, CDK12, CDK14, CDK18, CDK5R1, CDK5RAP3, CDK9, CDSN, CDT1, CDV3, CEACAM16, CEACAM19, CEBPA, CEBPE, CEL, CELA1, CELA2A, CELA3B,
CELF3, CELF6, CELSR2, CELSR3, CENATAC, CEND1, CEP120, CEP55, CEP57L1, CEP70, CERCAM, CERK, CES5A, CFAP184, CFAP300, CFAP410, CFAP418, CFAP52, CFAP57, CFD, CFI, CFTR, CGRRF1, CHAF1B, CHCHD2,
CHD6, CHD9, CHGA, CHIC2, CHID1, CHKB, CHMP2A, CHRD, CHRM4, CHRNA3, CHRNB1, CHRND, CHRNG, CHST10, CHUK, CIBAR2, CIC, CIMAP1A, CIMAP1C, CIMAP1D, CIMAP2, CIMIP2C, CITED1, CKM, CLCF1,
CLCNKB, CLDN10, CLDN11, CLDN12, CLDN18, CLDN19, CLDN25, CLDN3, CLDN4, CLDN7, CLDN9, CLEC11A, CLEC18A, CLEC4F, CLIC3, CLIP1, CLMN, CLN3, CLOCK, CLPS, CLPSL2, CLPTM1L, CLSTN1, CLU, CMKLR1,
CMPK2, CMTM3, CMTM4, CMTM5, CNGA3, CNGA4, CNIH2, CNIH4, CNN2, CNOT11, CNPY2, CNPY3, CNPY4, CNTFR, COASY, COCH, COIL, COL11A2, COL1A1, COL23A1, COL27A1, COL2A1, COL4A2, COL4A4, COL5A1,
COL6A2, COMMD9, COMP, COPB1, COPS6, COPS7A, COPS7B, COQ2, COQ9, CORO1A, CORO1B, COX19, COX20, COX4I2, COX5B, COX7A2, COX7C, CPLX1, CPNE3, CPNE7, CPNE8, CPNE9, CPSF2, CPSF4L, CPT1B,
CPTP, CPXM1, CPZ, CRACR2B, CREG1, CREG2, CRELD1, CRELD2, CRIP1, CRIP2, CRIPTO, CRK, CRKL, CRLF1, CROCC, CRTAM, CRTC3, CRY1, CRYAA, CRYBB1, CRYBB2, CRYBB3, CRYGD, CRYZL1, CSDC2,
CSF2, CSF3, CSHL1, CSK, CSNK2A2, CSRNP2, CST7, CSTB, CTBP2, CTDP1, CTDSP1, CTDSP2, CTDSPL, CTR9, CTSB, CTSF, CTSK, CTSL, CTSW, CTTN, CTXN1, CUEDC2, CUTA, CUX1, CUX2,
CWH43, CXCR1, CXorf65, CXXC4, CYB561, CYB5D2, CYB5R3, CYBA, CYCS, CYFIP2, CYP11B1, CYP1B1, CYP26A1, CYP26B1, CYP27A1, CYP2J2, CYP2S1, CYP4F8, CYTH1, DAGLB, DAP, DARS1, DAZAP2, DAZL, DBH,
DBN1, DBP, DBT, DBX1, DCTN2, DCTN5, DCXR, DDB2, DDR2, DDX17, DDX39B, DDX54, DDX6, DECR2, DEF6, DENND2D, DENND6B, DEPP1, DEXI, DGCR2, DGCR6, DGKQ, DGKZ, DHCR24, DHH,
DHRS7, DHX30, DHX58, DHX9, DICER1, DIO1, DIO3, DIPK1C, DIRAS1, DISC1, DLGAP1, DLGAP3, DLGAP4, DLL4, DMBX1, DMKN, DMPK, DMTF1, DMWD, DNAAF6, DNAJA1, DNAJB11, DNAJB12, DNAJB3P, DNAJB8,
DNAJB9, DNAJC1, DNAJC14, DNAJC22, DNAJC25, DNAJC6, DNASE1L2, DNER, DNM3, DNMT3L, DNPEP, DOCK3, DOHH, DOK3, DOT1L, DPAGT1, DPEP1, DPH1, DPH2, DPM3, DPP10, DPP6, DPPA3, DPPA5, DPYD,
DPYS, DPYSL3, DRAP1, DRD1, DRD3, DRP2, DSCAM, DSCR8, DTNBP1, DTX3, DTX4, DUOXA1, DUS3L, DUSP12, DUSP2, DUSP23, DUSP28, DUSP3, DUSP4, DUSP6, DUSP9, DYNC1LI1, DYNC1LI2, DYNLT4, DYSF,
EBF2, ECE2, ECEL1, ECHDC2, ECI1, ECM1, EDEM2, EDIL3, EDNRB, EEF1A1, EEF2K, EFEMP2, EFNA1, EFNA5, EFNB3, EFS, EGFL7, EGFR, EGLN2, EGR4, EHBP1L1, EHD2, EIF1AD, EIF1AX, EIF2AK2,
EIF2S1, EIF3G, EIF3I, EIF4EBP3, EIF4H, ELANE, ELAVL4, ELF3, ELL, ELL3, ELMO2, ELN, ELOF1, ELOVL1, EMC2, EMC9, EMILIN3, EMP1, EMP3, EMX2, ENDOG, ENDOU, ENG, ENKD1, ENO2,
ENPP7, ENTPD6, ENTREP2, EPB41, EPB41L1, EPB42, EPHA4, EPHB2, EPHB4, EPN2, EPPK1, EPS15L1, EPS8L2, EPS8L3, EPSTI1, ERC1, ERCC2, ERCC8, ERF, ERG28, ERGIC2, ERICH4, ERLIN2, ERMAP, ERP29,
ESPN, ESYT1, ETNK2, ETNPPL, ETS2, ETV2, ETV4, EVA1B, EVL, EVPL, EXOC3L4, EXOSC9, EXTL1, EYA3, EYA4, EZH2, F12, F2, F2R, FAAP100, FADS2, FAF1, FAM120C, FAM131A, FAM131B,
FAM168B, FAM180A, FAM193B, FAM20B, FAM20C, FAM219B, FAM221A, FAM221B, FAM53A, FAM53C, FANCB, FAR1, FAR2, FASLG, FASTK, FAXC, FBF1, FBL, FBLIM1, FBLL1, FBN1, FBN2, FBP1, FBXL14, FBXL18,
FBXO25, FBXO44, FBXO6, FBXW4, FBXW5, FBXW8, FCGR2B, FCHSD2, FDPS, FEN1, FES, FETUB, FEZ1, FEZ2, FGD2, FGF1, FGF11, FGF13, FGF18, FGF19, FGF2, FGF20, FGF9, FGFBP3, FGFR4,
FGR, FHDC1, FHIP1B, FIGLA, FIRRM, FITM1, FKBP2, FLT3, FLT3LG, FMN1, FN1, FN3K, FNDC10, FNDC3A, FOLH1, FOXA3, FOXB2, FOXD2, FOXF2, FOXI1, FOXJ1, FOXL1, FOXN1, FOXN4, FOXO3,
FPGS, FRMD5, FRMD6, FRS3, FRZB, FSCN1, FSCN2, FSD1L, FST, FTCD, FTL, FUT1, FUT2BP, FUT9, FXYD1, FXYD4, FXYD5, FXYD7, FYCO1, FYTTD1, FZD5, FZD8, FZR1, GAA, GABRB3,
GABRD, GABRP, GAD1, GAD2, GAL, GAL3ST4, GALE, GALNT12, GALNT13, GALNT14, GALNT18, GALNT7, GALR3, GALT, GAPDH, GAR1, GAREM1, GARIN5B, GAS6, GATA1, GBF1, GBP6, GBX1, GBX2, GCDH,
GCGR, GCHFR, GCKR, GCNT2, GCSAM, GDAP1L1, GDE1, GDF1, GDF15, GDF5, GDF6, GDI2, GDNF, GEM, GFAP, GFI1, GFPT2, GFRA2, GFRA3, GFUS, GGA1, GGNBP1, GGPS1, GGT5, GGT6,
GHRL, GIMAP3P, GIT1, GJA3, GJA4, GJB4, GJB5, GJC2, GK2, GLB1L2, GLMN, GLP1R, GLRA3, GLRB, GLRX, GLT1D1, GLT6D1, GLT8D2, GLYR1, GMPPA, GMPPB, GNA11, GNA14, GNAI3, GNAO1,
GNAZ, GNB3, GNB4, GNG13, GNG3, GNPTAB, GOLGA4, GOLM1, GOLT1A, GOSR2, GPAT3, GPATCH11, GPBAR1, GPC1, GPC4, GPHN, GPR101, GPR119, GPR132, GPR137B, GPR142, GPR146, GPR150, GPR156, GPR158,
GPR20, GPR3, GPR37L1, GPR45, GPR68, GPR83, GPRC5C, GPRIN3, GPT, GPT2, GPX4, GPX6, GRAMD4, GREM2, GRHPR, GRID1, GRIK4, GRIK5, GRIN2D, GRK1, GRK2, GRK5, GRPEL1, GRPR, GRWD1,
GSAP, GSDMA, GSK3B, GSN, GSTM1, GSTM4, GSTO1, GSX1, GSX2, GTPBP3, GTPBP6, GTSE1, GUCA2A, GUCA2B, GUCY1A1, GXYLT1, GZF1, GZMM, H1-10, H2BC1, H3C8, H4C8, HACL1, HAL, HAMP,
HAPLN3, HAUS7, HDAC11, HDAC5, HDC, HDGFL2, HDIP1, HEATR1, HERC4, HES2, HES6, HES7, HEY2, HEYL, HFM1, HGS, HHAT, HHATL, HHEX, HIC2, HINT1, HIPK1, HIVEP2, HJV, HLA-A,
HLA-DMA, HLA-DQB1, HMCES, HMGA1, HMGA2, HMGCS1, HNF1A, HNF4A, HNRNPA1, HNRNPDL, HNRNPL, HOOK2, HORMAD1, HOXA10, HOXA13, HOXA5, HOXA6, HOXB1, HOXB13, HOXB2, HOXB4, HOXC10, HOXC5, HOXC6, HOXD10,
HOXD12, HOXD9, HR, HRH1, HRH4, HRK, HS2ST1, HS3ST6, HSBP1, HSD11B2, HSD17B1, HSD3B7, HSF4, HSP90B1, HSPA12A, HSPA12B, HSPA5, HSPB7, HSPB8, HSPH1, HTR3A, HUS1, HUWE1, HVCN1, ICAM1,
ICAM4, ICAM5, IDH2, IDH3A, IFI35, IFIT1, IFNGR2, IFNL2, IFRD2, IFT172, IFT46, IGF2BP1, IGF2BP2, IGFALS, IGFBP4, IGFL3, IGFLR1, IGSF21, IGSF3, IHH, IKBKB, IL10RA, IL10RB, IL11, IL11RA,
IL12B, IL12RB1, IL15, IL15RA, IL16, IL17C, IL18BP, IL18R1, IL20RA, IL20RB, IL21R, IL25, IL2RB, IL2RG, IL34, IL4I1, IL7, IL9R, ILF3, IMMT, IMPA1, INAVA, INF2, INHA, INHBE,
INKA1, INMT, INO80, INO80B, INO80C, INPP5A, INPP5F, INPP5J, INSIG1, INSIG2, INTS14, INTS6, INVS, IP6K3, IPO4, IPO5, IQCC, IRF1, IRF3, IRF4, IRS1, IRX1, IRX3, IRX5, ISCA1,
ISG20, IST1, ITGA5, ITGB1, ITIH1, ITIH3, ITIH4, ITM2A, ITPK1, ITPR2, IZUMO1, IZUMO1R, JAK3, JMJD8, JOSD2, JPH3, JPH4, JRK, JUND, KAZN, KCNA1, KCNA3, KCNC2, KCND1, KCND2,
KCND3, KCNE2, KCNH2, KCNH6, KCNJ11, KCNJ16, KCNJ2, KCNJ6, KCNK4, KCNK6, KCNK7, KCNMA1, KCNMB1, KCNMB4, KCNN1, KCNN2, KCNN4, KCNQ1, KCNQ3, KCP, KCTD2, KCTD5, KCTD6, KCTD9, KDELR1,
KDM2B, KDM6A, KDM6B, KDR, KHDRBS1, KHK, KHNYN, KIAA0753, KIAA0930, KIF17, KIF1C, KIF2A, KIF5A, KIF6, KIFC2, KISS1R, KLC3, KLF10, KLF13, KLF15, KLF17, KLHDC7A, KLHDC8B, KLHL18, KLHL26,
KLHL32, KLHL36, KLK10, KLK11, KLK7, KLK8, KLK9, KLRG2, KMT2B, KMT5C, KNDC1, KPTN, KRABD3, KREMEN1, KREMEN2, KRIT1, KRT1, KRT15, KRT16, KRT17, KRT19, KRT2, KRT31, KRT7, KRT71,
KRT73, KRT75, KRT76, KRTAP16-1, KRTAP4-3, KRTAP4-7, KRTAP6-1, KRTAP9-1, KRTCAP3, KYAT3, L1CAM, LACTB2, LAG3, LALBA, LAMA1, LAMP2, LAT, LCAT, LCN10, LCN12, LCN2, LCN9, LDB1, LDHA, LDOC1,
LEFTY1, LEMD2, LENEP, LENG9, LEP, LEPROT, LGALS7, LGI3, LGI4, LGR5, LHB, LHFPL6, LHX5, LHX6, LIF, LIG1, LIM2, LIMCH1, LIME1, LIMK1, LIMS1, LIN52, LIN7B, LIPA, LITAF,
LLGL2, LMAN1, LMNB1, LMTK1, LMTK3, LMX1B, LOC100129924, LOC101928991, LOC102723545, LOXL1, LOXL2, LPAR1, LPAR2, LPIN1, LRATD1, LRCH1, LRCOL1, LRFN1, LRFN4, LRFN5, LRG1, LRIG3, LRP4, LRP5, LRRC1,
LRRC2, LRRC20, LRRC24, LRRC3, LRRC55, LRRC59, LRRC8A, LRRC8D, LRRC9, LRRFIP1, LRTM2, LSM14B, LSP1, LSR, LSS, LST1, LTA, LTA4H, LTB, LTB4R, LTB4R2, LTBP1, LTBR, LTC4S, LY6E,
LYL1, LYPD3, LYPD6B, LYPLA2, LYPLAL1, LYRM1, LYRM2, LYRM4, LYRM7, LYSMD4, MACO1, MACROH2A2, MADD, MAF, MAG, MAGED1, MAL, MAML3, MAN2C1, MAOA, MAP1S, MAP2K7, MAP3K1, MAP3K14, MAP3K2,
MAP3K21, MAP3K3, MAP7D1, MAPK1, MAPK12, MAPK13, MAPK4, MAPK8IP1, MAPK8IP3, MAPKAPK5, MAPT, MARCKS, MARVELD3, MAST2, MATCAP1, MATN2, MATN3, MATN4, MAVS, MB21D2, MBLAC2, MBNL3, MCAM, MCAT, MCIDAS,
MCOLN2, MDK, ME2, MEA1, MEAK7, MECOM, MED12, MED14, MED16, MED18, MED30, MEF2A, MEGF10, MELTF, METTL15, METTL16, METTL17, METTL24, METTL26, METTL2A, METTL4, METTL8, MEX3A, MEX3D, MFAP2,
MFSD2B, MFSD6, MFSD6L, MGAT4B, MGLL, MICALL2, MIDN, MIER3, MIMS2, MINAR1, MIOS, MIPEP, MIS18A, MISP, MIX23, MIXL1, MKNK2, MLLT1, MLX, MLXIPL, MMAA, MMD2, MMP11, MMP14, MMP21,
MMP23B, MMP25, MMP28, MND1, MNX1, MOB2, MOGS, MORC4, MORN2, MOSPD1, MPG, MRAS, MRGPRE, MRGPRF, MRM3, MRPL12, MRPL17, MRPL24, MRPL33, MRPL37, MRPL52, MRPL53, MRPL55, MRPS9, MRTFB,
MRTO4, MS4A1, MS4A10, MSLN, MSN, MSRB1, MT4, MTA2, MTA3, MTDH, MTFP1, MTHFD1, MTHFR, MTHFSD, MTMR11, MTRF1L, MTRFR, MUC1, MUC5B, MUC6, MUS81, MVP, MXD3, MYBBP1A, MYBPC3,
MYBPHL, MYCN, MYD88, MYF5, MYG1, MYH10, MYH14, MYH6, MYH7, MYL10, MYL12B, MYL6, MYL6B, MYMK, MYO15A, MYO18A, MYO19, MYO1D, MYO7A, MYOD1, MYOM1, MZB1, N4BP2L2, N4BP3, NAA38,
NAALADL1, NACC2, NAE1, NAGA, NAGS, NAP1L4, NAPSA, NARF, NASP, NAT14, NAV1, NCAN, NCAPG2, NCAPH2, NCF1, NCKAP5, NCKIPSD, NCLN, NCOR2, NDEL1, NDNF, NDRG2, NDRG4, NDUFA9, NDUFB6,
NDUFS1, NDUFS7, NECAB2, NECTIN1, NECTIN2, NECTIN3, NEDD4, NEDD9, NEFL, NEFM, NEIL1, NEK6, NELL2, NET1, NETO1, NEU3, NEURL4, NEUROG1, NF1, NFAM1, NFASC, NFATC1, NFATC2, NFATC4, NFIB,
NFIC, NFIL3, NFKB2, NFKBIL1, NGFR, NHERF2, NHLH1, NHLRC1, NHLRC4, NHSL3, NIBAN2, NIM1K, NIPA1, NIPSNAP3B, NKRF, NKX2-3, NKX2-8, NKX6-1, NLGN1, NLGN2, NME3, NME4, NMUR1, NNAT, NOL3,
NOL4L, NOP2, NOS3, NOVA2, NPAS1, NPAS3, NPAS4, NPB, NPC1L1, NPFF, NPHP4, NPHS1, NPR2, NPR3, NPRL2, NPY4R, NPY5R, NR1D2, NR2C2AP, NR2E3, NR2F2, NR3C1, NR4A1, NRARP, NRCAM,
NRG3, NRIP3, NRN1, NRSN1, NRTN, NSMF, NSUN3, NT5E, NTF3, NTN3, NTN5, NTRK2, NTSR1, NUAK1, NUCB1, NUDT1, NUDT16L1, NUDT18, NUDT19, NUDT8, NUMBL, NUP153, NUP54, NUP98, NVL,
NXPE2, NXPH3, NXPH4, NYAP1, NYX, OAS2, OAS3, OCA2, ODAD1, ODC1, ODF2, OGG1, OLIG2, OLR1, ONECUT1, ONECUT3, OPALIN, OPLAH, OPRM1, OR10K2, OR10S1, OR2H1, OR52D1, OR56A3, OR6B3,
OR6S1, OR9A4, ORMDL2, OS9, OSER1, OSM, OTOF, OTUB2, OTULINL, OTX1, P2RY4, P2RY6, P3H1, P3H3, P4HA2, PA2G4, PABIR1, PACSIN1, PADI1, PAFAH1B3, PAGR1, PAICS, PANK1, PAPLN, PAQR4,
PAQR8, PAQR9, PARD6A, PARVB, PARVG, PATE2, PATL1, PAWR, PAX2, PAX4, PAX5, PAX6, PAX7, PAX8, PAXX, PBX4, PCBD1, PCBP3, PCBP4, PCCB, PCDH12, PCDH7, PCDH8, PCID2, PCIF1,
PCMTD2, PCNT, PCNX3, PCOLCE, PCP2, PCYT2, PDCD4, PDCD7, PDE1C, PDE4A, PDE4C, PDE4DIP, PDE6D, PDE6G, PDGFB, PDGFRB, PDIK1L, PDK4, PDLIM4, PDPN, PDRG1, PDX1, PEA15, PEF1, PELO,
PER1, PFDN5, PFKFB1, PFKFB4, PFKL, PFKP, PFN3, PFN4, PGBD5, PGP, PGPEP1, PHB2, PHETA1, PHF13, PHF19, PHOX2A, PHPT1, PI4K2A, PIAS2, PIAS4, PICALM, PID1, PIGF, PIGH, PIGN,
PIGQ, PIGS, PIGU, PIGX, PIGZ, PIK3R2, PIK3R3, PIM1, PIMREG, PIP4K2C, PIP5KL1, PISD, PITPNA, PITPNB, PITX2, PITX3, PJA1, PKM, PKN3, PKNOX1, PKP3, PLA2G2D, PLA2G4D, PLAAT1, PLAC8,
PLAG1, PLAU, PLCB1, PLCD1, PLCD3, PLCG1, PLEC, PLEKHA6, PLEKHF2, PLEKHG5, PLEKHM1, PLIN4, PLIN5, PLK1, PLP2, PLPPR5, PLSCR3, PLXDC1, PLXNA3, PLXNB1, PMF1, PNKD, PNMA1, PNMA3, PNMT,
PNOC, PNPLA1, PNPLA2, PNRC2, PODN, PODNL1, PODXL2, POFUT2, POLD2, POLD4, POLE2, POLI, POLN, POLR1D, POLR1E, POLR2B, POLR2D, POMP, POP7, POR, POU2F3, POU4F2, POU4F3, POU5F1, POU6F1,
PPARA, PPIE, PPIL3, PPIL4, PPM1J, PPP1R10, PPP1R13B, PPP1R13L, PPP1R14B, PPP1R16A, PPP1R1A, PPP1R9A, PPP1R9B, PPP2R2C, PPP2R2D, PPP2R5B, PPP3CC, PPP4R3B, PPP6R1, PPY, PRCP, PREPL, PRICKLE3, PRIMA1, PRKAB1,
PRKACA, PRKAG1, PRKAG2, PRKAR1A, PRKAR2B, PRKCB, PRKCD, PRKCH, PRKD2, PRKG1, PRKX, PRM1, PRODH2, PROM1, PROM2, PRPH, PRR15L, PRR3, PRR5, PRR7, PRRC2B, PRSS12, PRSS22, PRSS27, PRSS41,
PRTN3, PRUNE1, PSCA, PSD2, PSEN2, PSMB10, PSMB11, PSMC4, PSMC6, PSMD2, PSMD5, PSME1, PSRC1, PSTPIP1, PSTPIP2, PTCD1, PTGDS, PTGER2, PTGER3, PTGFRN, PTGIR, PTGIS, PTGR1, PTMS, PTP4A3,
PTPN1, PTPN14, PTPN18, PTPRB, PTPRCAP, PTPRG, PTPRVP, PUF60, PUM1, PURB, PUS3, PXDN, PXN, PXYLP1, PYCR1, PYGL, QRICH2, RAB10, RAB11FIP5, RAB20, RAB25, RAB28, RAB30, RAB31, RAB37,
RAB3IL1, RAB40C, RAB43, RAB4B, RAB6A, RAB9B, RABEP2, RABEPK, RABGGTA, RABIF, RABL2A, RAC1, RAC3, RAE1, RAI1, RAI14, RALA, RALBP1, RALY, RAMP1, RANBP1, RANBP3, RAP1GDS1, RAPSN, RARG,
RASA2, RASA4, RASD1, RASGRP1, RASGRP2, RASL10A, RASSF7, RASSF8, RB1, RBBP6, RBKS, RBM34, RBM38, RBMS1, RBMS3, RBP1, RBP7, RBPJL, RCAN2, RCAN3, RCC1L, RCCD1, RCE1, RCN2, RCN3,
RCOR1, RDH8, RECK, RECQL, REEP3, REEP4, REEP6, RELA, REPIN1, RET, RETREG1, RETREG2, RFFL, RFNG, RFWD3, RFX1, RFX2, RGCC, RGMB, RGS6, RGS7, RGS9, RHBDF1, RHBDF2, RHBDL1,
RHO, RHOC, RHOG, RHOQ, RHOT2, RIIAD1, RILP, RILPL2, RIMOC1, RIMS1, RIMS3, RIN1, RING1, RIPK2, RIPK3, RLN1, RMDN1, RMI1, RMND5A, RMP64, RNASE13, RNASE4, RNASEH2A, RNASEK, RND1,
RNF123, RNF126, RNF128, RNF139, RNF144B, RNF152, RNF166, RNF207, RNF208, RNF215, RNF224, RNF31, RNF5, RNPEP, RNPEPL1, ROR1, RPA3, RPGRIP1L, RPH3A, RPL12, RPL13A, RPL18A, RPL27, RPL28, RPL30,
RPL34, RPL35, RPL3L, RPL7A, RPRM, RPS11, RPS6KA2, RPS6KA3, RPS6KB2, RPUSD1, RPUSD4, RRAGB, RRAS2, RREB1, RRM1, RRP36, RRS1, RSAD2, RSPH6A, RSPH9, RTCA, RTL5, RTN4, RUMY1, RUNDC3A,
RUNX1T1, RUSC1, RWDD2A, RXYLT1, RYBP, RYR1, RYR2, S100A13, S100A14, S100A5, S100A6, S1PR2, S1PR4, SAA1, SACK1A, SACK1H, SAFB2, SALL3, SAMD10, SAMD14, SAMD4A, SAMD8, SARDH, SART1, SASH3,
SATB1, SBSPON, SCAMP1, SCARB1, SCARF1, SCN1B, SCN4A, SCNN1A, SCNN1B, SCO2, SCRIB, SCRN2, SCRT1, SCT, SCTR, SCUBE2, SCX, SDC1, SDCCAG8, SDHAF1, SDHB, SDK2, SDR9C7, SDSL, SEBOX,
SEC11A, SEC14L1, SEC14L3, SEC14L4, SEC16A, SEC22C, SEC61G, SEC63, SECTM1, SEL1L3, SELENOW, SEMA3B, SEMA3F, SEMA3G, SEMA4A, SEMA6B, SENP5, SENP8, SERBP1, SERF2, SERPINA3, SERPINA9, SERPINB5, SERPINB9, SERPINE1,
SERPINF1, SERPINI1, SESN3, SETD3, SETD5, SEZ6, SEZ6L2, SF3B2, SFN, SFPQ, SFR1, SFRP4, SFRP5, SFT2D1, SFTPC, SFTPD, SGCD, SGK1, SGPL1, SH2B2, SH2D4B, SH3BGR, SH3BGRL3, SH3BP1, SH3PXD2B,
SH3RF2, SH3TC2, SH3YL1, SHD, SHH, SHISA4, SHISA5, SHISA6, SHKBP1, SIDT1, SIGIRR, SIGLEC5, SIK2, SIN3A, SINHCAF, SIRPA, SIRT1, SIRT5, SIT1, SIX4, SKA1, SKAP1, SKI, SKIC8, SLBP,
SLC10A5, SLC12A5, SLC13A2, SLC13A3, SLC13A5, SLC14A1, SLC15A3, SLC16A11, SLC16A3, SLC17A9, SLC18A2, SLC19A2, SLC19A3, SLC1A5, SLC1A7, SLC20A1, SLC22A14, SLC22A20P, SLC22A8, SLC24A1, SLC25A10, SLC25A14, SLC25A15, SLC25A17, SLC25A23,
SLC25A26, SLC25A34, SLC25A4, SLC26A10P, SLC26A11, SLC26A9, SLC27A2, SLC28A1, SLC28A3, SLC2A1, SLC2A6, SLC2A8, SLC30A1, SLC30A5, SLC30A9, SLC33A2, SLC34A3, SLC35A2, SLC35B1, SLC35D1, SLC35D2, SLC35D4, SLC35E1, SLC35F4, SLC35F6,
SLC35G1, SLC36A3, SLC37A3, SLC38A11, SLC38A8, SLC39A10, SLC39A11, SLC39A3, SLC39A5, SLC39A7, SLC41A3, SLC43A2, SLC44A1, SLC44A3, SLC44A4, SLC48A1, SLC49A3, SLC4A4, SLC50A1, SLC5A1, SLC5A3, SLC5A5, SLC5A6, SLC5A9, SLC66A1,
SLC6A1, SLC6A19, SLC6A8, SLC7A10, SLC7A2, SLC7A3, SLC7A4, SLC7A5, SLC7A8, SLC8A2, SLC9A8, SLC9D1, SLCO2A1, SLCO3A1, SLCO4A1, SLIT1, SLURP1, SMAD4, SMARCA1, SMARCA2, SMARCAL1, SMC4, SMDT1, SMG1, SMG7,
SMIM5, SMNDC1, SMUG1, SMYD5, SNAI1, SNAI3, SNAP29, SNAPC2, SNAPC4, SNCAIP, SND1, SNRNP200, SNRNP25, SNRNP35, SNRNP70, SNRPD3, SNTG2, SNX1, SNX12, SNX20, SNX30, SNX31, SNX33, SNX4, SNX6,
SOAT2, SOBP, SOCS1, SOCS7, SORBS3, SORCS1, SOST, SOWAHD, SOX11, SOX12, SOX13, SOX15, SOX6, SOX7, SOX8, SPAG11B, SPAG16, SPATS2, SPATS2L, SPDEF, SPG21, SPG7, SPHK2, SPIB, SPINK8,
SPINT1, SPMIP5, SPOCK2, SPON2, SPPL2C, SPRED1, SPRN, SPRY4, SPRYD3, SPRYD4, SPSB3, SPTBN1, SPTBN2, SRCIN1, SRD5A2, SREK1IP1, SRGN, SRM, SRRM4, SRSF7, SRXN1, SS18L2, SSBP3, SSC5D, SSH2,
SSTR1, SSTR3, SSUH2, SSX2IP, ST3GAL1, ST3GAL2, ST6GALNAC2, ST8SIA1, ST8SIA2, ST8SIA4, ST8SIA6, STAG3, STAMBP, STARD3, STARD6, STBD1, STEAP3, STK11, STK25, STMN1, STMN2, STMND1, STOML1, STOML3, STPG1,
STRA13, STRIP1, STRN, STRN3, STT3A, STUB1, STX12, STX4, STX5, STXBP6, SUGCT, SULT4A1, SUMO2, SUMO3, SUN1, SUN5, SURF2, SURF4, SUSD2, SUSD3, SVBP, SVEP1, SVIL, SWI5, SWT1,
SYAP1, SYF2, SYN1, SYNC, SYNCRIP, SYNGR2, SYNJ2, SYT13, SYT14, SYT16, SYT2, SYT3, SYT5, SYT7, SYT8, SYTL3, TAAR5, TACC2, TACC3, TACR1, TACR3, TADA2A, TAF9, TAFA1, TAFA5,
TAFAZZIN, TAGLN2, TALDO1, TAP1, TAPBP, TAPBPL, TARBP2, TAS1R1, TAS1R3, TBATA, TBC1D14, TBC1D15, TBC1D24, TBCB, TBX10, TBX18, TBX3, TBX4, TBX6, TBXA2R, TBXT, TCAF1, TCAP, TCERG1L, TCF15,
TCF25, TCF3, TCF7, TCL1A, TCP11L2, TDRD3, TDRP, TEDC1, TEF, TEKTIP1, TENT4A, TEP1, TEPSIN, TERF1, TERF2IP, TEX2, TF, TFAP2C, TFAP2E, TFB1M, TFDP1, TFEB, THAP3, THBD, THBS3,
THEM6, THOC3, THOC5, THOC6, THOP1, THPO, THSD4, TIFA, TIGD3, TIMM10B, TIMM13, TIMP2, TIMP3, TINAGL1, TIPE3, TJAP1, TJP1, TJP3, TLE3, TLR3, TM7SF2, TMA7, TMBIM1, TMCC2, TMCO6,
TMEFF2, TMEM100, TMEM102, TMEM114, TMEM119, TMEM120B, TMEM121, TMEM121B, TMEM125, TMEM126B, TMEM127, TMEM132E, TMEM134, TMEM135, TMEM141, TMEM14A, TMEM154, TMEM161B, TMEM175, TMEM179B, TMEM205, TMEM218, TMEM223, TMEM229B, TMEM239,
TMEM25, TMEM267, TMEM39A, TMEM42, TMEM54, TMEM59L, TMEM62, TMEM67, TMEM79, TMEM82, TMEM88, TMEM97, TMSB15A, TMT1A, TMTC2, TMUB1, TNF, TNFAIP1, TNFRSF12A, TNFRSF13C, TNFRSF14, TNFRSF25, TNFSF10, TNFSF11, TNFSF14,
TNIP2, TNNI1, TNNI2, TNNT1, TNNT3, TNP2, TNPO3, TNS2, TNS4, TOMM34, TOMM40, TOMM6, TOMM7, TOR1A, TOR2A, TOR4A, TOX3, TP53BP1, TP53I11, TPBG, TPCN1, TPI1, TPM1, TPPP3, TPRA1,
TPRG1L, TPSB2, TPSG1, TRADD, TRAFD1, TRAPPC3, TRAPPC6A, TRAPPC8, TRAPPC9, TREM1, TREX1, TRIL, TRIM14, TRIM26, TRIM29, TRIM3, TRIM39, TRIM5, TRIM6, TRIM63, TRIM65, TRIM69, TRIOBP, TRIP10, TRIP12,
TRIP6, TRMT5, TRMU, TRPA1, TRPC2, TRPC4, TRPC4AP, TRPM3, TRPM4, TRPM6, TRPV3, TRPV5, TSC22D3, TSC22D4, TSEN2, TSFM, TSNAXIP1, TSPAN3, TSPAN32, TSPAN33, TSPO, TSPYL3, TSPYL4, TSSC4, TSSK2,
TSSK3, TTC16, TTC22, TTC36, TTC39A, TTC39B, TTC7A, TTPAL, TUBA8, TUBAL3, TUBB2A, TUBB2B, TUBG1, TUBGCP2, TUSC1, TVP23A, TWIST2, TWSG1, TXLNG, TXNDC16, TXNDC17, TXNDC5, TXNDC9, TXNL1, TXNRD2,
TYK2, UACA, UAP1L1, UBA5, UBAC2, UBAP2L, UBE2C, UBE2D3, UBE2I, UBE2M, UBE2S, UBE2V1, UBE2Z, UBE4B, UBL3, UBL5, UBN1, UBQLN4, UBR1, UBTF, UBXN2A, UBXN6, UBXN8, UCHL3, UCHL5,
UCP1, UFSP1, UNC119, UNC119B, UNC13A, UNC50, UNC5A, UNC5CL, UNC5D, UNC93B1, UNKL, UPF1, UPK1A, UPK3A, USHBP1, USP18, USP27X, USP7, UTP18, VAC14, VANGL2, VAV2, VAX1, VCF1, VCL,
VDAC2, VDR, VEGFC, VEPH1, VGF, VGLL2, VILL, VIPAS39, VIPR2, VKORC1L1, VPREB3, VPS16, VPS33A, VPS33B, VPS37A, VPS39, VPS52, VSIG2, VSTM5, VTCN1, VTI1B, VTN, VWA7, WAC, WAPL,
WBP1, WBP4, WDFY3, WDHD1, WDR1, WDR11, WDR12, WDR13, WDR24, WDR26, WDR4, WDR45B, WDR59, WDR74, WDR91, WEE1, WFDC1, WFDC13, WIF1, WIPI1, WNT10B, WNT11, WNT2B, WNT3, WNT5A,
WNT6, WNT7A, WNT7B, WRAP73, WSB2, WTIP, WWC1, WWC2, WWP2, XAB2, XK, XKR4, XKR9, XPNPEP2, XPO1, XPR1, XTBD1, YEATS4, YIF1A, YIF1B, YIPF1, YIPF2, YIPF4, YJU2, YJU2B,
YPEL1, YPEL3, YRDC, YWHAG, YWHAZ, ZAR1, ZBP1, ZBTB14, ZBTB16, ZBTB22, ZBTB32, ZBTB39, ZBTB48, ZBTB5, ZBTB7A, ZBTB7B, ZBTB9, ZC3H10, ZC3H12A, ZC3H4, ZC3H8, ZCWPW1, ZDHHC14, ZDHHC2, ZDHHC8,
ZDHHC9, ZFAND2B, ZFAND3, ZFP14, ZFP36L2, ZFP37, ZFP69, ZFP82, ZFPM1, ZFR, ZFTA, ZFYVE19, ZHX2, ZMAT3, ZMIZ2, ZMYND10, ZMYND12, ZMYND8, ZNF169, ZNF2, ZNF22, ZNF235, ZNF24, ZNF260, ZNF263,
ZNF275, ZNF276, ZNF3, ZNF319, ZNF329, ZNF358, ZNF366, ZNF385A, ZNF395, ZNF420, ZNF423, ZNF451, ZNF471, ZNF488, ZNF503, ZNF516, ZNF521, ZNF526, ZNF546, ZNF566, ZNF574, ZNF575, ZNF583, ZNF592, ZNF595,
ZNF598, ZNF628, ZNF641, ZNF644, ZNF687, ZNF768, ZNF780A, ZNF8, ZNHIT1, ZNRD2, ZRANB2, ZSCAN20, ZSCAN22, ZYG11B
